PMC10042888-41467 2023 37211 MOESM6 ESM.xlsx-10 Epi Up DEG DAP DAM-motif Name
Homo sapiens, Enrichr library Rummagene signatures

Study: PMC10042888
Set type: gene sets mined from supplementary tables of open-access papers
Resource: https://rummagene.com/

Labelled up (239):
ALX3, ARNT2, ASCL1, BARHL2, BARX1, BARX2, BCL6, BCL6B, BHLHE40, BHLHE41, BSX, CCDC169-SOHLH2, CLOCK, CUX1, CUX2, DBP, DLX5, DLX6, DRGX, EBF1, EBF3, EMX1, EMX2, EN1, EN2,
ESR2, ESRRA, ESRRB, ESX1, EVX1, EVX2, FERD3L, FIGLA, FOXA1, FOXA2, FOXA3, FOXB1, FOXC1, FOXC2, FOXD1, FOXD2, FOXE1, FOXF2, FOXG1, FOXI1, FOXK1, FOXK2, FOXL1, FOXN3, FOXO3,
FOXO4, FOXO6, FOXP1, FOXP2, FOXP3, GATA1, GBX1, GBX2, GCM1, GRHL2, GSC, GSC2, GSX1, GSX2, HES1, HES2, HES5, HES6, HES7, HESX1, HEY1, HEY2, HIF1A, HMBOX1, HNF1A,
HNF1B, HNF4A, HNF4G, HOXA1, HOXA2, HOXA6, HOXB2, HOXB3, HOXB4, HOXB5, HOXB6, HOXB7, HOXC4, HOXC8, HOXD4, HSF1, HSF2, HSF4, ISX, LBX1, LBX2, LEF1, LHX1, LHX2, LHX5,
LHX6, LHX9, LMX1A, LMX1B, MAX, MEIS3, MEIS3P1, MEIS3P2, MEOX1, MEOX2, MITF, MIXL1, MNT, MNX1, MSANTD3, MSGN1, MSX1, MSX2, MTF1, MYB, MYCN, MYOD1, NFIA, NFIB, NFIC,
NFIX, NFKB2, NHLH2, NKX2-8, NKX6-1, NKX6-2, NKX6-3, NOTO, NR1I2, NR1I3, NR2C2, NR2F2, NR4A1, NR4A2, NR5A1, NR6A1, ONECUT1, ONECUT2, ONECUT3, OTX2, PAX1, PAX3, PAX4, PAX6, PAX7,
PAX9, PDX1, PHOX2A, PHOX2B, PITX1, PITX2, PITX3, PKNOX2, POU1F1, POU3F1, POU3F2, POU3F3, POU3F4, POU4F1, POU4F2, POU4F3, POU5F1, POU5F1B, POU6F1, POU6F2, PPARD, PRDM1, PROP1, PRRX1, PRRX2,
RAX, RBPJ, REST, RHOXF1, RORA, RORB, RORC, RXRB, RXRG, SCRT1, SCRT2, SIX1, SIX2, SNAI1, SNAI2, SNAI3, SOHLH2, SRY, STAT1, STAT3, TBR1, TBX1, TBX3, TBX4, TBX5,
TBX6, TCF3, TCF4, TCF7, TCF7L1, TCF7L2, TEF, TFAP2A, TFE3, TFEB, TFEC, TGIF1, TGIF2, TGIF2LX, TGIF2LY, THAP1, THRB, TLX2, UNCX, USF1, USF2, VAX1, VAX2, VDR, VSX1,
VSX2, ZBTB12, ZBTB26, ZBTB6, ZEB1, ZIC1, ZIC3, ZNF124, ZNF136, ZNF274, ZNF317, ZNF341, ZNF652, ZNF670
